Transcription factor: ZNF45 (zinc finger protein 45)
Species: Homo sapiens
Database: ChEA3 tissue library, colon
Content: genes co-expressed with the factor in samples of this tissue

Co-expressed genes (300):
DDX20, ZFR, SDAD1, RSBN1L, ECD, ZNF507, CPSF4, SPRTN, ORC3, CAAP1, ZNF232, METAP1, GTF2E1, DR1, ZNHIT6, OXNAD1, CWC22, NOL7, METTL14, BBS1, ARL6IP6, TMEM69, MTRR, NAA16, EIF2B1,
OGFOD1, POMK, SOCS4, SLC29A3, ZNF691, RP11-244H3.4, EXOSC3, PTPDC1, TTLL4, STAM2, PKN2, ISCA1, ZNF606, POLR2I, MFSD8, RP11-77K12.1, ATF1, SLC25A15, NDUFC2-KCTD14, TMED5, SBDSP1, DCAKD, ABCC11, ZNF226, CHAC2,
GOLGA7, RETREG3, NDUFA7, TMSB4XP4, C19orf53, EMC4, INTS4, PEX14, ZNF576, CDPF1, LRRC24, C14orf119, ANAPC10, DDX12P, RP11-561C5.4, PLPP6, CTC-487M23.8, FSAF1, PLPBP, GTF3C5, PIN1, PIK3R4, ATAT1, COMMD7, ZNF346,
ERCC8, MRFAP1L1, UBE2L5, PIP4K2C, DUS4L, ABHD13, BOLA3, BFAR, DCAF6, PSMD10, AUP1, ETFRF1, SUPT3H, AC241585.1, GSS, SAAL1, PDSS2, COA4, DPY19L2P3, PIN4, RP11-20I23.3, TOP3A, GMCL1, CCNT2, MCEE,
F8A3, OTUB1, C1orf52, SNU13, CDADC1, RP11-196G11.1, REXO4, TBC1D31, EIF4G2, POLE2, HAUS7, TENT2, ATP5PF, SPA17, ZP3, SMIM15, AC011513.3, DTNBP1, RP11-474G23.1, GARIN5A, RP11-371E8.4, MRPL43, TRIP4, SH3BGRL3, CH507-9B2.1,
RP11-80H5.5, BLOC1S4, GALT, ADRM1, CUX1, FOLR2, CHMP6, GATB, OST4, DNAJC15, LONRF3, NRF1, AC104532.2, SNAPC2, MIF4GD, SYNJ2BP-COX16, FARS2, ZFP64, ZNF687, PRKAR1B, COPS5, BORCS8-MEF2B, STX5, NDC1, CAMTA1,
TIGAR, SPIDR, PCTP, TIGD2, NUDT16L2P, NPHP3-ACAD11, ATP7A, SRPRB, PIBF1, YIPF5, TMLHE, PDCL3, MSL2, AK8, PRMT3, PEX16, RP11-849H4.2, NDUFA12, ABHD8, RP4-613B23.5, TMEM230, ATP5MF, ADGRF3, C1orf210, ATP23,
UBA5, BRME1, PIK3R2, MARCHF3, DHX16, RNF25, LAMTOR1, ZNF282, TMEM70, ANKMY1, AC004980.7, PIGF, NABP2, METTL5, OSGIN1, MORN2, ELP4, SARNP, CCDC159, AIFM2, NELFE, SNRNP40, POU2F1, ASCC1, RBX1,
PLRG1, CACUL1, ARID4B, H2BC7, TCERG1, DDX49, PRPF18, NMNAT3, SPTLC1, RANBP3, CIAPIN1, PFN1, BRK1, TMEM143, UBE2E2, SNX8, ATP6AP1, FLYWCH2, EXOSC5, RNF5, COPE, RP5-874C20.8, EWSR1, ZNF767P, C2orf76,
TBP, AL358852.1, RP11-449H3.3, TIMM9, DHX35, C20orf96, TCHP, PMF1-BGLAP, MED22, XRCC1, RP1-169K13.3, RAD51B, C9orf152, TSLIG1, UFM1, RPP25L, UBQLN4, PRPF19, TRIM32, DFFB, KXD1, PBDC1, CPSF3, TTC33, MPV17,
H2BC4, PPP1R7, ABHD14B, CISD1, ZNF706, SOX30, DOP1A, MAPKAPK3, HIBADH, IQSEC2, SLC35A4, WASH3P, MRPL34, RP11-302M6.4, PRSS3, RP11-26J3.4, RPA3, DAD1, RNF146, FECH, RTRAF, ZCCHC10, BTD, ARMCX5, POLR2D,
PEX11B, TTC17, TMEM217, ZBTB45, COMMD10, REEP4, UMAD1, POGLUT2, DYNLRB1, RP11-404P21.8, FABP3, PIAS1, COG1, GPN1, C1orf74, DTD2, CENPM, DMAC1, FKBP2, ACP1, MAT2B, DYNLT2, SUPT7L, HDAC2, C10orf95
